Relations of Homo sapiens UBB in curated interaction databases, through Pathway Commons (part 2 of 2)

UBB interacts with NRSN1 (BioGRID) [PMID 33961781]; NTRK1 (HPRD) [PMID 16701206]; NTRK2 (HPRD) [PMID 16701206]; NUB1 (BioGRID) [PMID 35271311]; NUCKS1 (BioGRID) [PMID 35271311]; NUDCD2 (BioGRID) [PMID 32665550]; NUP37 (BioGRID) [PMID 24981860]; NXF1 (BioGRID) [PMID 22658674]; OCLN (BioGRID) [PMID 34079125]; OPTN (IntAct/BioGRID) [PMID 23414517, 25026213, 31723608]; OR1D4 (BioGRID) [PMID 33961781]; OR2G6 (BioGRID) [PMID 33961781]; OR4N2 (BioGRID) [PMID 33961781]; ORC1 (IntAct) [PMID 11931757]; OTUB1 (IntAct/DIP) [PMID 22367539, 23201676, 23955022, 32814053]; OTUD5 (DIP) [PMID 22245969]; OTUD7B (IntAct) [PMID 18029035, 32814053]; PAEP (BioGRID) [PMID 33961781]; PAGE4 (BioGRID) [PMID 32698014]; PALB2 (DIP) [PMID 26649820]; PANK2 (IntAct/BioGRID) [PMID 28514442, 33961781]; PANX1 (BioGRID) [PMID 34079125]; PCBD1 (BioGRID) [PMID 33961781]; PCDHA4 (BioGRID) [PMID 33961781]; PCNA (DIP/BioGRID/HPRD) [PMID 15149598, 18316726, 18719106, 21422291, 35271311].
UBB interacts with PCTP (BioGRID) [PMID 33961781]; PDCD4 (DIP) [PMID 19946272]; PDE6D (DIP) [PMID 26455799]; PDGFRB (IntAct/DIP/BioGRID) [PMID 21245321, 28514442]; PDIA3 (BioGRID) [PMID 35831314]; PES1 (BioGRID) [PMID 26344197]; PEX1 (BioGRID) [PMID 35271311]; PEX14 (BioGRID) [PMID 34079125, 35271311]; PEX5 (DIP) [PMID 26344566]; PF4V1 (BioGRID) [PMID 30021884]; PFDN4 (IntAct/BioGRID) [PMID 28514442, 33961781]; PFKFB3 (DIP) [PMID 20921411]; PFN1 (DIP/BioGRID) [PMID 22801503, 24981860]; PGRMC1 (BioGRID) [PMID 31067491]; PHB1 (IntAct/BioGRID) [PMID 15047060, 27025967]; PHF3 (BioGRID) [PMID 30021884]; PHGDH (IntAct) [PMID 28877994]; PIN1 (HPRD) [PMID 16118204]; PINK1 (DIP) [PMID 19966284, 23620051]; PKD1L1-AS1 (IntAct/BioGRID) [PMID 28514442, 33961781]; PLA2G10 (BioGRID) [PMID 28514442, 33961781]; PLEKHA4 (BioGRID) [PMID 31091453]; PLEKHA7 (IntAct) [PMID 28877994]; PLEKHB2 (IntAct/BioGRID) [PMID 32296183]; PLEKHN1 (BioGRID) [PMID 33961781].
UBB interacts with PLPP4 (BioGRID) [PMID 33961781]; PLSCR4 (IntAct/BioGRID) [PMID 32296183]; PML (BioGRID) [PMID 34795231]; PNPLA5 (BioGRID) [PMID 28514442, 33961781]; POLH (HPRD) [PMID 17304240]; POLI (BioGRID/HPRD) [PMID 16763556]; POLR2F (BioGRID) [PMID 33961781]; PPARD (IntAct/BioGRID) [PMID 26186194, 28514442, 33961781]; PPP1R12A (BioGRID) [PMID 33961781]; PPP1R13B (BioGRID) [PMID 33961781]; PPTC7 (IntAct/BioGRID) [PMID 28514442, 33961781]; PRDX2 (BioGRID) [PMID 33961781]; PRKAB1 (IntAct) [PMID 18480843]; PRKACG (IntAct/BioGRID) [PMID 28514442, 33961781]; PRKCB (IntAct/BioGRID) [PMID 31980649]; PRKN (BIND/IntAct/DIP/BioGRID/HPRD) [PMID 15105460, 16096643, 23620051, 24856362, 26161729, 29995846 and 2 more]; PRMT2 (IntAct/BioGRID) [PMID 26186194, 28514442, 33961781]; PRPH2 (BioGRID) [PMID 33961781]; PRPS1 (IntAct/BioGRID) [PMID 26186194, 28514442, 33961781]; PRSS3 (BioGRID) [PMID 24981860]; PSMA1 (IntAct/BioGRID) [PMID 30479383, 35271311]; PSMA2 (IntAct/BioGRID) [PMID 19193609, 30479383]; PSMA3 (IntAct) [PMID 30479383]; PSMA4 (IntAct/DIP/BioGRID) [PMID 19581590, 30479383, 33961781]; PSMA5 (IntAct/BioGRID) [PMID 30479383, 35271311].
UBB interacts with PSMA6 (IntAct/DIP/BioGRID) [PMID 19581590, 30479383, 35271311]; PSMA7 (IntAct) [PMID 30479383]; PSMB1 (IntAct) [PMID 30479383]; PSMB2 (IntAct/BioGRID) [PMID 22939629, 30479383]; PSMB3 (IntAct) [PMID 30479383]; PSMB4 (IntAct) [PMID 30479383]; PSMB5 (IntAct) [PMID 30479383]; PSMB6 (IntAct) [PMID 30479383]; PSMB7 (IntAct) [PMID 30479383]; PSMC1 (IntAct/BioGRID) [PMID 30479383, 35271311]; PSMC2 (IntAct/DIP) [PMID 19581590, 30479383]; PSMC3 (IntAct) [PMID 30479383]; PSMC4 (IntAct/BioGRID) [PMID 30479383, 35271311]; PSMC5 (IntAct/BioGRID) [PMID 30479383, 35271311]; PSMC6 (IntAct/BioGRID) [PMID 30479383, 35271311]; PSMD1 (IntAct) [PMID 30479383]; PSMD11 (IntAct/BioGRID) [PMID 30479383, 35271311]; PSMD12 (IntAct/BioGRID) [PMID 30479383, 35271311]; PSMD13 (IntAct) [PMID 30479383]; PSMD14 (IntAct/BioGRID) [PMID 30479383, 30745168, 35530310]; PSMD2 (IntAct/DIP) [PMID 26912900, 30479383]; PSMD3 (IntAct) [PMID 30479383]; PSMD4 (IntAct/DIP/BioGRID/HPRD) [PMID 9488668, 15826667, 16007098, 17662948, 28292943, 30479383]; PSMD5 (IntAct) [PMID 19490896]; PSMD6 (IntAct) [PMID 30479383].
UBB interacts with PSMD7 (IntAct/DIP) [PMID 19581590, 30479383]; PSMD8 (IntAct) [PMID 30479383]; PTCHD1 (IntAct) [PMID 36769003]; PTEN (DIP) [PMID 18716620, 26280536]; PTH2R (BioGRID) [PMID 33961781]; PTX3 (BioGRID) [PMID 33961781]; PXMP2 (BioGRID) [PMID 34079125]; QPCT (BioGRID) [PMID 24981860]; RAB2A (BioGRID) [PMID 26344197, 34079125]; RAB30 (IntAct/BioGRID) [PMID 28514442, 33961781]; RAB33B (DIP) [PMID 27049943]; RAB35 (BioGRID) [PMID 34079125]; RAB3B (BioGRID) [PMID 34079125]; RAB5C (BioGRID) [PMID 34079125]; RABGEF1 (IntAct/BioGRID/HPRD) [PMID 15143060, 16499958, 32296183]; RAC1 (IntAct/BioGRID) [PMID 31871319, 31980649]; RACK1 (IntAct) [PMID 15047060]; RAD18 (IntAct/BioGRID) [PMID 24981860, 28506460]; RAD21 (BioGRID) [PMID 22145905]; RAD23A (DIP/BioGRID/HPRD) [PMID 16007098, 16712842, 23562397, 23823328, 32296183]; RAD23B (IntAct/BioGRID/HPRD) [PMID 16712842, 17662948, 32296183]; RAD51D (BioGRID) [PMID 33961781]; RAN (IntAct) [PMID 15047060]; RAPGEF5 (IntAct/BioGRID) [PMID 28514442, 33961781]; RARA (BioGRID) [PMID 34079125].
UBB interacts with RASL10B (IntAct/BioGRID) [PMID 28514442, 33961781]; RBCK1 (DIP) [PMID 21455181, 22158122]; RBM39 (BioGRID) [PMID 28302793]; RBM45 (IntAct) [PMID 26979993]; RCHY1 (DIP) [PMID 19043414]; RECQL4 (BioGRID) [PMID 29229926]; REEP5 (BioGRID) [PMID 34079125]; RELA (IntAct) [PMID 14743216, 19270718]; RELB (IntAct) [PMID 14743216]; REST (DIP) [PMID 18354483]; REXO1 (BioGRID) [PMID 30021884]; RFWD3 (DIP) [PMID 20173098]; RGS2 (DIP) [PMID 25766235]; RGS20 (BioGRID) [PMID 33961781]; RHEB (IntAct/BioGRID) [PMID 28514442, 33961781]; RHOA (IntAct) [PMID 17719543]; RHOB (BioGRID) [PMID 31871319, 34079125]; RHOF (BioGRID) [PMID 31871319]; RHOJ (BioGRID) [PMID 31871319]; RHOT1 (DIP) [PMID 24896179]; RHOU (BioGRID) [PMID 31871319]; RIDA (IntAct/BioGRID) [PMID 28514442, 33961781]; RIGI (IntAct/DIP) [PMID 17460044, 24590070, 24622840]; RIPK1 (DIP) [PMID 20577214]; RIPK3 (IntAct) [PMID 14743216].
UBB interacts with RNF11 (BIND/IntAct/BioGRID/HPRD) [PMID 14562029, 14755250, 15231748, 28514442, 33961781]; RNF113A (BioGRID) [PMID 35819319]; RNF126 (IntAct/BioGRID) [PMID 26186194, 28514442, 33961781]; RNF166 (BioGRID) [PMID 33961781]; RNF168 (IntAct/DIP/BioGRID) [PMID 16499958, 22266820, 26503038, 27558965]; RNF181 (BioGRID) [PMID 26398855]; RNF185 (BioGRID) [PMID 17558393]; RNF19B (IntAct/BioGRID) [PMID 28514442, 33961781]; RNF2 (DIP) [PMID 21179169]; RNF20 (IntAct) [PMID 19410543]; RNF216P1 (BioGRID) [PMID 33961781]; RNF31 (IntAct/DIP/BioGRID) [PMID 21455181, 22158122, 24141947, 33961781]; RNF40 (IntAct/BioGRID) [PMID 19410543, 35271311]; RNF43 (IntAct) [PMID 18313049]; RNF5 (DIP) [PMID 17206147, 20152160]; RNF8 (DIP) [PMID 22266820]; RNH1 (BioGRID) [PMID 33961781]; RPL11 (IntAct) [PMID 15047060]; RPL13 (BioGRID) [PMID 26344197]; RPL17 (BioGRID) [PMID 26344197]; RPL18 (IntAct) [PMID 15047060]; RPL18A (BioGRID) [PMID 26344197]; RPL22 (IntAct) [PMID 15047060]; RPL23 (DIP) [PMID 26455799]; RPL24 (BioGRID) [PMID 26344197].
UBB interacts with RPL27A (BioGRID) [PMID 26344197]; RPL32 (BioGRID) [PMID 26344197]; RPL34 (BioGRID) [PMID 26344197]; RPL35 (BioGRID) [PMID 26344197]; RPL35A (BioGRID) [PMID 26344197]; RPL36 (BioGRID) [PMID 26344197]; RPL37 (BioGRID) [PMID 26344197]; RPL4 (BioGRID) [PMID 26344197]; RPL7 (IntAct) [PMID 15047060]; RPL7A (IntAct) [PMID 15047060]; RPLP0 (IntAct) [PMID 15047060]; RPLP1 (IntAct) [PMID 15047060]; RPLP2 (BioGRID) [PMID 22939629, 26344197]; RPN1 (IntAct/BioGRID) [PMID 28877994, 34079125]; RPN2 (BioGRID) [PMID 34079125]; RPRD1B (IntAct) [PMID 28877994]; RPS10 (IntAct) [PMID 15047060]; RPS12 (IntAct) [PMID 15047060]; RPS13 (IntAct) [PMID 15047060]; RPS14 (BioGRID) [PMID 26344197]; RPS15A (BioGRID) [PMID 26344197]; RPS18 (IntAct) [PMID 15047060]; RPS19 (IntAct/BioGRID) [PMID 15047060, 26344197]; RPS2 (BioGRID) [PMID 26344197]; RPS20 (BioGRID) [PMID 26344197].
UBB interacts with RPS21 (BioGRID) [PMID 22939629]; RPS24 (IntAct) [PMID 15047060]; RPS25 (BioGRID) [PMID 26344197]; RPS27A (IntAct/BioGRID) [PMID 20150893, 26344197, 28292943, 33961781, 35271311]; RPS3 (BioGRID) [PMID 22939629]; RPS3A (IntAct) [PMID 15047060]; RPS4X (IntAct/BioGRID) [PMID 15047060, 26344197]; RPS5 (BioGRID) [PMID 26344197]; RPS7 (IntAct/BioGRID) [PMID 15047060, 26344197]; RPS8 (IntAct/BioGRID) [PMID 15047060, 26344197]; RPS9 (IntAct) [PMID 15047060]; RPSA (IntAct) [PMID 15047060, 28877994]; RRBP1 (IntAct) [PMID 28877994]; RRM2B (DIP) [PMID 19015526]; RSPH14 (IntAct/BioGRID) [PMID 28514442, 33961781]; RSPRY1 (IntAct) [PMID 28877994]; RSRC1 (BioGRID) [PMID 35271311]; RTN3 (HPRD) [PMID 12682062]; RUFY1 (BioGRID) [PMID 36282215]; RUSF1 (IntAct/BioGRID) [PMID 28514442]; RYBP (IntAct) [PMID 32814053]; S100A16 (BioGRID) [PMID 22939629]; SAFB (IntAct) [PMID 28877994]; SCN1B (BioGRID) [PMID 33961781]; SDC4 (IntAct) [PMID 28877994].
UBB interacts with SDCBP (IntAct/BioGRID) [PMID 32296183]; SEC13 (IntAct) [PMID 28877994]; SEC23A (IntAct) [PMID 28877994]; SEC23B (IntAct/BioGRID) [PMID 28877994, 33753724]; SEC24C (IntAct) [PMID 28877994]; SEC61B (BioGRID) [PMID 34079125]; SEH1L (IntAct) [PMID 28877994]; SEM1 (IntAct) [PMID 30479383]; SEMA7A (IntAct) [PMID 28877994]; SENP2 (BioGRID) [PMID 29969578]; SEPHS1 (IntAct) [PMID 28877994]; SEPTIN2 (IntAct) [PMID 28877994]; SEPTIN7 (IntAct) [PMID 28877994]; SERPINH1 (IntAct/BioGRID) [PMID 28877994, 35831314]; SET (IntAct) [PMID 28877994]; SETD1A (IntAct) [PMID 28877994]; SF1 (IntAct) [PMID 28877994]; SFPQ (IntAct/HPRD) [PMID 16169070, 28877994]; SGF29 (IntAct) [PMID 28877994]; SGTA (IntAct) [PMID 28877994]; SH3GL1 (IntAct) [PMID 28877994]; SH3KBP1 (IntAct/HPRD) [PMID 12218189, 28877994]; SHANK1 (BioGRID) [PMID 30021884]; SHARPIN (DIP) [PMID 21455181, 22158122]; SHKBP1 (IntAct) [PMID 28877994].
UBB interacts with SIPA1L3 (IntAct) [PMID 28877994]; SKI (DIP) [PMID 23610558]; SKP2 (IntAct/BioGRID/HPRD) [PMID 15070733, 16286470, 28514442, 33961781]; SLBP (IntAct) [PMID 28877994]; SLC11A2 (DIP) [PMID 19706893]; SLC13A2 (IntAct/BioGRID) [PMID 28514442]; SLC14A1 (BioGRID) [PMID 33961781]; SLC17A2 (IntAct/BioGRID) [PMID 28514442, 33961781]; SLC2A4 (HPRD) [PMID 16396496]; SLC36A1 (IntAct) [PMID 25561175]; SLC38A1 (IntAct) [PMID 25561175]; SLC40A1 (IntAct) [PMID 17541408]; SLC43A3 (BioGRID) [PMID 33961781]; SLC45A2 (IntAct/BioGRID) [PMID 28514442]; SLC51A (IntAct/BioGRID) [PMID 28514442, 33961781]; SLC66A1LP (BioGRID) [PMID 33961781]; SLFN11 (BioGRID) [PMID 33863777]; SLU7 (BioGRID) [PMID 30021884]; SMAD1 (HPRD) [PMID 15761153]; SMAD2 (BioGRID) [PMID 15231748, 15761153]; SMAD4 (BIND/BioGRID/HPRD) [PMID 15761153]; SMAD6 (DIP) [PMID 23610558]; SMAD7 (IntAct/DIP) [PMID 16601693, 23610558]; SMARCAL1 (BioGRID) [PMID 24981860]; SMKR1 (BioGRID) [PMID 30021884].
UBB interacts with SMN1 (IntAct) [PMID 28877994]; SMN2 (IntAct) [PMID 28877994]; SMO (IntAct) [PMID 22253573]; SMTN (IntAct) [PMID 28877994]; SMURF1 (BIND/BioGRID/HPRD) [PMID 15761153]; SMURF2 (IntAct/DIP/BioGRID/HPRD) [PMID 14562029, 14755250, 17719543, 23973329, 25438670]; SMYD5 (BioGRID) [PMID 33961781]; SNAI1 (DIP) [PMID 23644467]; SNAP91 (BioGRID) [PMID 33961781]; SNCA (BioGRID/HPRD) [PMID 11603807, 36497031]; SNCAIP (BIND/HPRD) [PMID 15105460]; SNRNP70 (IntAct) [PMID 28877994]; SNW1 (IntAct) [PMID 28877994]; SNX9 (IntAct) [PMID 28877994]; SOD1 (IntAct) [PMID 32814053]; SORBS1 (IntAct) [PMID 28877994]; SORBS2 (IntAct) [PMID 28877994]; SP1 (DIP) [PMID 21555589]; SPANXA1 (IntAct/BioGRID) [PMID 28514442, 33961781]; SPANXA2 (IntAct/BioGRID) [PMID 28514442, 33961781]; SPART (IntAct) [PMID 19765186]; SPDYE7P (BioGRID) [PMID 33961781]; SPIN2A (BioGRID) [PMID 33961781]; SPINK7 (IntAct/BioGRID) [PMID 28514442, 33961781]; SPINT1 (IntAct) [PMID 28877994].
UBB interacts with SPOCK2 (BioGRID) [PMID 30021884]; SPOP (BioGRID) [PMID 32905556]; SPRTN (BioGRID) [PMID 23254330, 33567341]; SPTAN1 (IntAct) [PMID 28877994]; SPTBN1 (IntAct) [PMID 28877994]; SQSTM1 (IntAct/DIP/BioGRID/HPRD) [PMID 8702753, 12857745, 16007098, 17389358, 19427028, 24642144 and 5 more]; SRC (IntAct) [PMID 28877994]; SREBF1 (DIP) [PMID 24139988]; SRGAP2 (BioGRID) [PMID 30021884]; SRRM2 (IntAct) [PMID 28877994]; SRRT (IntAct) [PMID 28877994]; SRSF1 (BioGRID) [PMID 24981860]; SSR1 (IntAct/BioGRID) [PMID 28877994, 34079125]; SSRP1 (IntAct) [PMID 15047060]; ST8SIA3 (BioGRID) [PMID 28514442, 33961781]; STAM (IntAct/BioGRID) [PMID 19278655, 20150893]; STAM2 (IntAct) [PMID 32814053]; STAMBP (IntAct/DIP) [PMID 14562029, 14755250, 23201676, 32814053]; STING1 (IntAct/DIP) [PMID 19433799, 24622840]; STIP1 (DIP) [PMID 20534503]; STK17B (BioGRID) [PMID 33961781]; STK4 (IntAct) [PMID 23386615]; STOML2 (IntAct) [PMID 28877994]; STON2 (IntAct) [PMID 28877994]; STUB1 (DIP/BioGRID/HPRD) [PMID 11146632, 14612456, 18292230, 36497031].
UBB interacts with STX4 (BioGRID) [PMID 34079125]; STX7 (BioGRID) [PMID 34079125]; SUB1 (BioGRID) [PMID 35271311]; SUMO2 (DIP/BioGRID) [PMID 24981860, 26950370]; SUMO3 (IntAct/DIP) [PMID 21857666]; SUZ12 (BioGRID) [PMID 24457600]; SWSAP1 (IntAct/BioGRID) [PMID 28514442, 33961781]; SYCE3 (IntAct/BioGRID) [PMID 28514442, 33961781]; SYK (BIND/HPRD) [PMID 11046148]; SYNE3 (BioGRID) [PMID 34079125]; SYVN1 (DIP) [PMID 26551274]; TAB2 (IntAct/DIP) [PMID 14743216, 22158122]; TAB3 (DIP) [PMID 22158122]; TADA2A (BioGRID) [PMID 33961781]; TARDBP (DIP) [PMID 21666678]; TAX1BP1 (IntAct/BioGRID) [PMID 32296183]; TBC1D4 (BioGRID) [PMID 30021884]; TBK1 (IntAct) [PMID 24622840]; TCAF1 (BioGRID) [PMID 35271311]; TDRD5 (IntAct/BioGRID) [PMID 24981860]; TELO2 (DIP) [PMID 23263282]; TEX19 (BioGRID) [PMID 33961781]; TGFBR1 (BIND/BioGRID/HPRD) [PMID 15761153]; TGM2 (BioGRID) [PMID 33961781]; TGM5 (IntAct/BioGRID) [PMID 28514442, 33961781].
UBB interacts with TIFA (DIP) [PMID 26068852]; TLCD5 (BioGRID) [PMID 33961781]; TMCO6 (IntAct/BioGRID) [PMID 26186194, 28514442, 33961781]; TMEM141 (BioGRID) [PMID 33961781]; TMEM31 (BioGRID) [PMID 33961781]; TMT1A (BioGRID) [PMID 34079125]; TNF (DIP) [PMID 26649818]; TNFAIP3 (IntAct/DIP/BioGRID) [PMID 26649818, 28514442, 33961781, 34839354]; TNFRSF10A (IntAct/BioGRID) [PMID 28514442, 33961781]; TNFRSF1A (IntAct/BioGRID) [PMID 14743216, 28514442, 33961781]; TNFRSF1B (IntAct) [PMID 14743216]; TNNC1 (BioGRID) [PMID 33961781]; TNNC2 (BioGRID) [PMID 33961781]; TNPO1 (IntAct) [PMID 15047060]; TOM1 (BIND/IntAct/DIP/BioGRID) [PMID 16199040, 20150893, 26320582]; TOM1L1 (IntAct/BioGRID) [PMID 20150893]; TOMM20 (DIP) [PMID 24896179]; TOP2A (DIP/BioGRID) [PMID 15965487, 35271311]; TP53 (IntAct/DIP/BioGRID/HPRD) [PMID 12421820, 12640129, 17470788, 17592138, 17936559, 17936560 and 15 more]; TP53BP1 (IntAct) [PMID 27462807]; TP63 (DIP) [PMID 16908849, 17592138]; TP73 (DIP) [PMID 17592138, 20615966, 25774835]; TPI1 (BioGRID) [PMID 22939629]; TPTE2 (IntAct/BioGRID) [PMID 28514442, 33961781]; TRADD (IntAct) [PMID 14743216].
UBB interacts with TRAF1 (IntAct/BioGRID) [PMID 14743216, 28514442, 33961781]; TRAF2 (IntAct/DIP) [PMID 14743216, 20577214]; TRAF3 (DIP) [PMID 23334419]; TRAF6 (BIND/IntAct/DIP/HPRD) [PMID 14743216, 15125833, 19091944, 19465916, 19675569, 26068852]; TRAPPC13 (IntAct/BioGRID) [PMID 26186194, 28514442, 33961781]; TRAPPC2 (BioGRID) [PMID 33961781]; TRAPPC2B (BioGRID) [PMID 33961781]; TRIM11 (IntAct/BioGRID) [PMID 28514442, 33961781]; TRIM28 (BioGRID) [PMID 32068487]; TRIM31 (BioGRID) [PMID 34650049]; TRIM36 (BioGRID) [PMID 34079125]; TRIM37 (HPRD) [PMID 15885686]; TRIM5 (BioGRID) [PMID 22078707]; TRIM67 (BioGRID) [PMID 36215168]; TSG101 (IntAct/HPRD) [PMID 11916981, 15053872]; TSPAN16 (BioGRID) [PMID 33961781]; TTI1 (DIP) [PMID 23263282]; TUBA1A (IntAct) [PMID 15047060]; TUBA1B (BioGRID) [PMID 35831314]; TUBB (IntAct) [PMID 15047060]; TUBG1 (BioGRID) [PMID 23443559]; TUBGCP2 (BioGRID) [PMID 23443559]; TUBGCP4 (BioGRID) [PMID 23443559]; TXNIP (BioGRID) [PMID 31669268]; UBA1 (IntAct/DIP) [PMID 17597759, 19410543, 20705607, 21209336].
UBB interacts with UBA52 (IntAct/BioGRID) [PMID 20150893, 33961781]; UBA6 (DIP) [PMID 17597759]; UBAC1 (IntAct/BioGRID) [PMID 28514442, 32296183, 33961781]; UBAC2 (BioGRID) [PMID 33961781]; UBASH3A (HPRD) [PMID 16429130]; UBASH3B (IntAct/HPRD) [PMID 16429130, 24189400]; UBC (IntAct/BioGRID) [PMID 11988742, 12750381, 20150893, 26161729, 27049943, 33961781 and 1 more]; UBE2A (IntAct/DIP/BioGRID) [PMID 12640129, 19410543, 22939629, 24981860]; UBE2B (IntAct/DIP/BioGRID) [PMID 19410543, 21422291, 22939629]; UBE2C (DIP) [PMID 18264111]; UBE2D1 (IntAct/DIP) [PMID 19427028, 21857666, 22842904]; UBE2D2 (IntAct/DIP/BioGRID/HPRD) [PMID 14612456, 18264111, 20152160, 20705607, 22902369, 26186194 and 3 more]; UBE2D3 (IntAct/DIP) [PMID 20133640, 20170641]; UBE2D4 (BioGRID) [PMID 33961781]; UBE2E3 (IntAct/BioGRID) [PMID 19549727, 28514442, 33961781]; UBE2G1 (BioGRID) [PMID 35271311]; UBE2I (BioGRID) [PMID 34133714]; UBE2K (DIP/BioGRID) [PMID 16007098, 18264111, 26592444, 35271311]; UBE2L3 (IntAct/DIP/BioGRID) [PMID 12612082, 18264111, 19427028, 21532592, 24856362, 33961781]; UBE2L6 (DIP) [PMID 18264111]; UBE2N (DIP/HPRD) [PMID 16129784, 22367539]; UBE2O (BioGRID) [PMID 33961781, 35271311, 36273042]; UBE2S (BioGRID) [PMID 26828794]; UBE2V1 (IntAct/DIP) [PMID 19427028, 22367539]; UBE3A (IntAct/DIP/BioGRID) [PMID 21532592, 22645313, 25416956].
UBB interacts with UBE3B (BioGRID) [PMID 35271311]; UBL4A (BioGRID) [PMID 23246001]; UBL7 (IntAct/BioGRID) [PMID 26186194, 28514442, 33961781]; UBQLN1 (IntAct/DIP/BioGRID) [PMID 16007098, 23823328, 25416956, 32296183]; UBQLN2 (IntAct/DIP/BioGRID) [PMID 17687326, 30442662, 32296183]; UBXN7 (IntAct/DIP) [PMID 18775313, 22466964]; UCHL1 (IntAct/DIP/HPRD) [PMID 16169070, 20439756]; UCHL3 (IntAct/DIP) [PMID 15531586, 16905103]; UFC1 (BioGRID) [PMID 22939629]; UFM1 (BioGRID) [PMID 22939629]; UIMC1 (DIP/BioGRID) [PMID 23562397, 23823328, 24039796]; ULK1 (DIP) [PMID 17389358, 23524951]; UNC119 (DIP) [PMID 26455799]; UNC119B (DIP) [PMID 26455799]; UNK (BioGRID) [PMID 22939629]; USP1 (BIND/HPRD) [PMID 15694335]; USP11 (BioGRID) [PMID 33567341]; USP14 (BioGRID) [PMID 30425250]; USP15 (DIP) [PMID 21209336]; USP18 (DIP) [PMID 25307056]; USP2 (IntAct/DIP) [PMID 16905103]; USP21 (DIP) [PMID 23201676]; USP25 (IntAct/BioGRID) [PMID 28514442, 33961781]; USP30 (DIP/BioGRID) [PMID 24896179, 25621951, 28945249]; USP46 (BioGRID) [PMID 22043315, 27650958].
UBB interacts with USP48 (IntAct/BioGRID) [PMID 28514442, 33903120, 33961781]; USP5 (IntAct/DIP) [PMID 16007098, 32814053]; USP7 (IntAct/DIP/BioGRID) [PMID 12507430, 14506283, 22056774, 25621951, 26950370, 27452404]; USP8 (DIP) [PMID 21209336, 22056774]; USP9X (DIP/BioGRID) [PMID 20023629, 22939629]; UXT (IntAct/BioGRID) [PMID 28514442, 33961781]; VAMP2 (BioGRID) [PMID 22939629]; VAV3 (BioGRID) [PMID 32203420]; VCAM1 (BioGRID) [PMID 19738201]; VCP (IntAct/DIP/BioGRID) [PMID 16525503, 22466964, 23383273, 23443559, 29540532, 35271311 and 1 more]; VCPKMT (BioGRID) [PMID 23349634]; VDAC1 (IntAct/BioGRID) [PMID 15047060, 22939629]; VDAC2 (IntAct/BioGRID) [PMID 15047060, 22939629]; VDAC3 (IntAct/BioGRID) [PMID 15047060, 22939629]; VIM (IntAct) [PMID 15047060]; VIRMA (BioGRID) [PMID 29507755]; VPS28 (HPRD) [PMID 11916981]; VPS36 (IntAct/DIP/BioGRID) [PMID 17057716, 28514442, 33961781]; VWA2 (IntAct/BioGRID) [PMID 28514442, 33961781]; VWA5A (IntAct/BioGRID) [PMID 28514442, 33961781]; WBP2 (BioGRID) [PMID 27578003]; WDR31 (IntAct) [PMID 32814053]; WDR83 (IntAct/BioGRID) [PMID 26186194, 28514442, 33961781]; WDR90 (BioGRID) [PMID 33961781]; WEE2-AS1 (BioGRID) [PMID 36123327].
UBB interacts with WIPI1 (BioGRID) [PMID 33499712]; WIPI2 (BioGRID) [PMID 30340022]; WRNIP1 (BioGRID) [PMID 27062441]; WSB2 (IntAct/BioGRID) [PMID 28514442, 33961781]; WWOX (HPRD) [PMID 16288044]; WWP2 (IntAct) [PMID 17719543]; XIAP (DIP/BioGRID/HPRD) [PMID 15218035, 19273858, 36243803]; XPA (DIP) [PMID 20304803]; XRCC5 (DIP) [PMID 22266820]; YAF2 (IntAct/BioGRID) [PMID 28514442, 33961781]; YBX1 (IntAct) [PMID 15047060]; YWHAB (DIP/HPRD) [PMID 15324660, 26455799]; YWHAG (DIP/HPRD) [PMID 15324660, 26455799]; YWHAH (DIP) [PMID 26455799]; YWHAQ (DIP) [PMID 26455799]; YWHAZ (DIP/BioGRID/HPRD) [PMID 15324660, 26455799, 29530978]; YY1 (BioGRID) [PMID 33080340]; ZBTB18 (IntAct/BioGRID) [PMID 36414381]; ZFAND2B (IntAct/BioGRID) [PMID 26186194, 28514442, 33961781]; ZFPL1 (BioGRID) [PMID 34079125]; ZFYVE1 (BioGRID) [PMID 33499712]; ZFYVE19 (BioGRID) [PMID 22939629]; ZMYM3 (BioGRID) [PMID 28242625]; ZMYND12 (BioGRID) [PMID 33961781]; ZNF215 (BioGRID) [PMID 33961781].
UBB interacts with ZNF385A (IntAct) [PMID 17719541]; ZNRD2 (BioGRID) [PMID 22939629]; ZNRF1 (BioGRID) [PMID 33961781]; ZNRF4 (BioGRID) [PMID 28514442, 33961781]; ZRANB2 (BioGRID) [PMID 22939629]; ZSCAN18 (BioGRID) [PMID 22939629]; ZUP1 (BioGRID) [PMID 29563501].